Brain Hypoxia
Rattus norvegicus, Rat Genome Database disease ontology annotations

A reduction in brain oxygen supply due to ANOXEMIA (a reduced amount of oxygen being carried in the blood by HEMOGLOBIN), or to a restriction of the blood supply to the brain, or both. Severe hypoxia is referred to as anoxia, and is a relatively common cause of injury to the central nervous system. Prolonged brain anoxia may lead to BRAIN DEATH or a PERSISTENT VEGETATIVE STATE. Histologically, this condition is characterized by neuronal loss which is most prominent in the HIPPOCAMPUS; GLOBUS PALLIDUS; CEREBELLUM; and inferior olives.

Identifier: DOID:9004756
Synonyms: Anoxic Brain Damage; Anoxic Encephalopathies; Anoxic Encephalopathy; Brain Anoxia; Cerebral Anoxia; Cerebral Hypoxia
Parent terms: is a brain disease
Child terms with annotated genes: Chronic Intermittent Hypoxia (32); Brain Hypoxia-Ischemia (106)
Evidence codes: IEP expression pattern; ISO sequence orthology

Genes annotated directly (12):
- Adam15 (ADAM metallopeptidase domain 15): IEP PMID:22230263
- Adam17 (ADAM metallopeptidase domain 17): IEP PMID:22230263
- Ep300 (EP300 lysine acetyltransferase): IEP PMID:19103185
- Epo (erythropoietin): treatment, ISO PMID:21116766; ISO PMID:24344874
- Epor (erythropoietin receptor): IEP PMID:21116766 | treatment, IEP PMID:24344874
- Gjb6 (gap junction protein, beta 6): IEP PMID:20034754
- Gjd2 (gap junction protein, delta 2): IEP PMID:20034754
- Ireb2 (iron responsive element binding protein 2): IEP PMID:22159112
- Itpr1 (inositol 1,4,5-trisphosphate receptor, type 1): ISO from CTD PMID:17285299; ISO PMID:17285299
- Itpr2 (inositol 1,4,5-trisphosphate receptor, type 2): ISO from CTD PMID:17285299; ISO PMID:17285299
- Nos3 (nitric oxide synthase 3): IEP PMID:14980808
- Pam (peptidylglycine alpha-amidating monooxygenase): IEP PMID:18818385

Further genes annotated to more specific terms (126):
Vegfa, Casp12, Pnpo, Clock, Aif1, Ren, Ada, Egr1, Irak4, Epas1, Gsn, Hsp90aa1, Fst, Ahr, Srgap1, S100b, Cyp1a1, Grin1, Inhba, Igfbp3, Fn1, Mir140, Tlr2, Bmp4, Map3k7,
Mir210, Ace, Il6, Hdac3, Acvr2b, Plau, Casp3, Slc9a1, Ins2, Map3k5, Vim, Icam1, Hk2, Mbd2, Fos, Aifm1, Lpl, Casp1, Slit2, Plat, Prkdc<em1Sage>, Rela, Bcl2l1, Hif3a, Epha4,
Bax, Cat, Ero1a, Igf1, Trpc6, Crp, Hk1, Tf, Cdk5r1, Cs, Hmox1, Rnf146, Il1b, Mapt, Bcan, Bcl2, Ptprz1, Bmal1, Map1lc3a, Becn1, Ccr2, Ntrk1, Hif1a, Tnf, Agtr2,
Serpine1, Fas, Tlr4, Mpo, Bnip3, Grin2a, Agtr1a, Hspa1a, Mbp, Foxo3, Pdgfb, Casp8, Ccl2, Eif2s1, Hspa5, Pck1, Mir17, Adk, Ptpn5, Igf2, Grin2b, Irak1, Prkdc, Mmp3, Csf1r,
Arnt, Daxx, Adnp, Vcam1, Fadd, Spi1, Zeb2, Hspa1b, Cast, Naglu, Tfam, Casp9, Cnp, Map2, Nrf1, Hcn1, Kdr, Ghr, Nos2, Robo1, Dnmt3a, Agt, Adora1, Ppp1r1b, Ccr5,
Cxcr3
